Organism: Mus musculus
Source: Gene Ontology annotations
Aspect: cellular component
Evidence codes: IBA biological aspect of ancestor; IEA electronic annotation; ISO sequence orthology

Genes annotated directly (2):
- Itga10: part of, IBA; IEA; ISO
- Itgb1: part of, IEA; ISO

GO term: integrin alpha10-beta1 complex
An integrin complex that comprises one alpha10 subunit and one beta1 subunit.
Identifier: GO:0034680
Synonyms: alpha10-beta1 integrin complex
Parent terms: is a integrin complex
